Curated Gene Ontology annotations of one organism
Evidence codes: ISS sequence or structural similarity

alpha-amylase activity (molecular function, GO:0004556)
- Amyrel (Alpha-amylase-related protein): enables, ISS

Organism: Drosophila bakoue
